Mesenchymal Stromal cell:Lymph
Homo sapiens, Enrichr library CellMarker Augmented 2021

Set type: marker genes of a cell type
Resource: http://biocc.hrbmu.edu.cn/CellMarker/

Genes (9):
THY1, PTPRC, PECAM1, NT5E, CD34, CD14, CD19, CD44, ENG
